Disease: Compton-North congenital myopathy
Species: Homo sapiens
Database: Rat Genome Database disease ontology annotations
Description: A congenital myopathy that has material basis in homozygous mutation in the CNTN1 gene on chromosome 12q12 and that is characterized antenatally, by fetal akinesia, intrauterine growth restriction and polyhydramnios, and, following birth, by severe neonatal hypotonia, severe generalized skeletal, bulbar and respiratory muscle weakness, multiple flexion contractures, and normal creatine kinase serum levels.
Identifier: DOID:0080101
Synonyms: CMYO12; CMYP12; CNTN1-RELATED CONDITION; congenital myopathy 12; MYPCN
Parent terms: is a autosomal recessive disease; is a physical disorder; is a congenital myopathy; is a congenital myasthenic syndrome
Evidence codes: EXP inferred from experiment; IAGP association of genotype and phenotype; ISS sequence or structural similarity

Genes annotated directly (1):
- CNTN1 (contactin 1): EXP from CTD; IAGP from ClinVar; IAGP from OMIM; 7 more
